phosphoribosylaminoimidazole carboxylase activity
Saccharomyces cerevisiae S288C, Gene Ontology annotations

Catalysis of the reaction: 5-amino-1-(5-phospho-D-ribosyl)imidazole-4-carboxylate + 2 H+ = 5-amino-1-(5-phospho-D-ribosyl)imidazole + CO2.

Identifier: GO:0004638
Parent terms: is a carboxy-lyase activity
Aspect: molecular function
Evidence codes: IBA biological aspect of ancestor; IEA electronic annotation; IMP mutant phenotype; RCA reviewed computational analysis

Genes annotated directly (1):
- ADE2 (phosphoribosylaminoimidazole carboxylase ADE2): enables, IMP PMID:5767024; IEA; IBA; RCA (part of purine nucleotide biosynthetic process; occurs in cytosol; has input 5-amino-1-(5-phosphonato-beta-D-ribosyl)imidazol-3-ium; has input carbon dioxide; has output hydron); 3 more
